pyruvate transmembrane transporter activity
Canis lupus familiaris, Gene Ontology annotations

Enables the transfer of pyruvate, 2-oxopropanoate, from one side of a membrane to the other.

Identifier: GO:0050833
Parent terms: is a monocarboxylic acid transmembrane transporter activity
Aspect: molecular function
Evidence codes: IEA electronic annotation

Genes annotated directly (2):
- SLC16A3 (solute carrier family 16 member 3): enables, IEA
- SLC16A7 (solute carrier family 16 member 7): enables, IEA
